Organism: Homo sapiens
Source: Harmonizome dataset DGIdb Drug Targets 2026
Set type: drug
Association: protein-drug associations by data aggregation and curation
Measurement: association by data aggregation

Genes (19):
EYA2, GAA, ADORA2A, MPHOSPH8, RECQL, POLH, APEX1, POLB, CBX1, FEN1, USP1, POLI, POLK, KDM4E, BAZ2B, HSD17B10, CYP2C9, MAPT, EHMT2

Gene set: MORIN
A pentahydroxyflavone that is 7-hydroxyflavonol bearing three additional hydroxy substituents at positions 2' 4' and 5. (Chemical Entities of Biological Interest Ontology, CHEBI_75092)
Link: https://dgidb.org/results?searchType=drug&searchTerms=MORIN
